Gene list: LINC00457
Species: Homo sapiens
Database: Enrichr library lncHUB lncRNA Co-Expression
Set type: genes whose expression correlates most with the named gene across public RNA-seq samples
Resource: https://amp.pharm.mssm.edu/lnchub/

Genes (100):
SPMIP2, NFIA, OR51A4, PHC3, MAGI3, PATE4, ZC3H6, ZNF782, DEFB121, MTRNR2L13, PDE8B, OR51F2, OR51T1, ELK4, OR51A7, LIMCH1, ARHGAP28, INPP5J, SHPRH, OR51L1, LRBA, ZFHX3, GOLGA4, PATE2, OR51C1,
SERGEF, PATE1, CC2D2B, TMEM215, ASH1L, OR51S1, SEMG2, PRSS48, POTEG, NALF2, UTRN, NBEA, UBN2, RCHY1, KCNAB1, NOTCH2NLA, CFAP69, DUOX2, SEMG1, NPNT, RYR2, DGKI, TBCEL, ELOA2, PBX3,
PRR16, ACACA, KMT2C, KIF27, RALGAPA1, EDDM3A, AFF1, TTC6, SLAIN2, DDI2, RAX, STAM2, SAV1, CCDC186, CCDC144A, OR51F1, ZBTB20, OCLM, DUOX1, BRAF, NEDD4L, ZFX, ZNF483, TDRD1, RALGAPA2,
ST6GAL2, XKR6, PBOV1, LCLAT1, PLPP3, USF3, MALT1, GOLGB1, ZNF532, FRMD3, POTEM, PATE3, CDKL5, SNX25, VSTM4, POTEH, BLTP1, THAP6, STX17, OR51G2, OR1B1, TENM1, SLC15A2, OR51A2, RGPD6
